Organism: Sus scrofa
Source: Gene Ontology annotations
Aspect: molecular function
Evidence codes: IEA electronic annotation

Genes annotated directly (4):
- RILP (Rab interacting lysosomal protein): contributes to, IEA
- SLC38A9 (solute carrier family 38 member 9): enables, IEA
- OSBPL1A (oxysterol binding protein like 1A): enables, IEA
- DCTN1 (dynactin subunit 1): contributes to, IEA

GO term: sterol sensor activity
Binding to and responding, e.g. by conformational change, to changes in the cellular level of a sterol.
Identifier: GO:0032935
Synonyms: sterol sensing activity
Parent terms: is a lipid sensor activity
